Organism: Homo sapiens
Source: Gene Ontology annotations
Aspect: biological process
Evidence codes: IDA direct assay

Genes annotated directly (2):
- CYP1A2 (cytochrome P450 family 1 subfamily A member 2): involved in, IDA PMID:11511187
- CYP2D6 (cytochrome P450 family 2 subfamily D member 6 (gene/pseudogene)): involved in, IDA PMID:19651758

Further genes annotated to more specific terms (16):
BCHE, SLC5A8, CYP3A5, NAMPT, NMRK1, CD38, PARP9, NMRK2, PARP10, CES2, PARP16, NAXD, NNMT, CYP3A4, NUDT12, SLC25A51

GO term: alkaloid metabolic process
The chemical reactions and pathways involving alkaloids, nitrogen containing natural products which are not otherwise classified as peptides, nonprotein amino acids, amines, cyanogenic glycosides, glucosinolates, cofactors, phytohormones or primary metabolites (such as purine or pyrimidine bases).
Identifier: GO:0009820
Synonyms: alkaloid metabolism
Parent terms: is a metabolic process
Child terms with annotated genes: nicotinamide metabolic process (1); alkaloid catabolic process (5); isoquinoline alkaloid metabolic process (2); nicotinate metabolic process (12)
